# Z disc

Organism: Caenorhabditis elegans
Source: Gene Ontology annotations
Aspect: cellular component
Evidence codes: IBA biological aspect of ancestor; IDA direct assay

Platelike region of a muscle sarcomere to which the plus ends of actin filaments are attached.

Genes annotated directly (4):
- alp-1 (LIM zinc-binding domain-containing protein;PDZ and LIM domain protein Zasp): is active in, IBA
- atn-1 (Alpha-actinin, sarcomeric): is active in, IBA
- pat-3 (Integrin beta pat-3): located in, IDA PMID:22479198
- ZK1321.4 (PDZ domain-containing protein): is active in, IBA

Identifier: GO:0030018
Synonyms: Z band; Z disk; Z line
Parent terms: is a cellular anatomical structure; part of I band
